Set: translation factor activity, RNA binding (GO:0008135)
Species: Danio rerio
Database: FishEnrichr library GO Molecular Function 2018
Set type: genes annotated to a Gene Ontology molecular function

Genes (50):
- eef1a1l1 (eukaryotic translation elongation factor 1 alpha 1, like 1)
- eif2s1b (eukaryotic translation initiation factor 2 subunit alpha b)
- eif3hb (eukaryotic translation initiation factor 3, subunit H, b)
- eif1b (eukaryotic translation initiation factor 1B)
- gtpbp1l (GTP binding protein 1, like)
- eif3l (eukaryotic translation initiation factor 3 subunit L)
- gtpbp1 (GTP binding protein 1)
- eif2s3 (eukaryotic translation initiation factor 2 subunit gamma)
- eif3g (eukaryotic translation initiation factor 3, subunit G)
- si:dkey-37o8
- eif2d (eukaryotic translation initiation factor 2D)
- cpeb2 (cytoplasmic polyadenylation element binding protein 2)
- eif3c (eukaryotic translation initiation factor 3, subunit C)
- eif2b5 (eukaryotic translation initiation factor 2B subunit epsilon)
- mtif3 (mitochondrial translational initiation factor 3)
- eif4g2b (eukaryotic translation initiation factor 4, gamma 2b)
- eefsec (eukaryotic elongation factor, selenocysteine-tRNA specific)
- cpeb3 (cytoplasmic polyadenylation element binding protein 3)
- eif3d (eukaryotic translation initiation factor 3, subunit D)
- eif4g2a (eukaryotic translation initiation factor 4, gamma 2a)
- eif3ha (eukaryotic translation initiation factor 3, subunit H, a)
- tsfm (Ts translation elongation factor, mitochondrial)
- cpeb1b (cytoplasmic polyadenylation element binding protein 1b)
- eif5b (eukaryotic translation initiation factor 5B)
- eif4e1b (eukaryotic translation initiation factor 4E family member 1B)
- eif2s1a (eukaryotic translation initiation factor 2B subunit alpha a)
- eif3a (eukaryotic translation initiation factor 3 subunit A)
- eif3k (eukaryotic translation initiation factor 3, subunit K)
- gfm1 (G elongation factor, mitochondrial 1)
- eif3f (eukaryotic translation initiation factor 3, subunit F)
- eif4g1a (eukaryotic translation initiation factor 4 gamma, 1a)
- eif2a (eukaryotic translation initiation factor 2A)
- eif3ea (eukaryotic translation initiation factor 3, subunit E, a)
- eif4bb (eukaryotic translation initiation factor 4Bb)
- eef1a1a (eukaryotic translation elongation factor 1 alpha 1a)
- eif4ba (eukaryotic translation initiation factor 4Ba)
- tufm (Tu translation elongation factor, mitochondrial)
- eif4ea (eukaryotic translation initiation factor 4ea)
- eif3ba (eukaryotic translation initiation factor 3, subunit Ba)
- eif4h (eukaryotic translation initiation factor 4h)
- eif3i (eukaryotic translation initiation factor 3, subunit I)
- cpeb1a (cytoplasmic polyadenylation element binding protein 1a)
- gfm2 (GTP dependent ribosome recycling factor mitochondrial 2)
- cpeb4a (cytoplasmic polyadenylation element binding protein 4a)
- eif4g3a (eukaryotic translation initiation factor 4 gamma, 3a)
- eif4g3b (eukaryotic translation initiation factor 4 gamma, 3b)
- gtpbp2b (GTP binding protein 2b)
- eef1a2 (eukaryotic translation elongation factor 1 alpha 2)
- eif3eb (eukaryotic translation initiation factor 3, subunit E, b)
- eef1a1b (eukaryotic translation elongation factor 1 alpha 1b)
